Organism: Danio rerio
Source: FishEnrichr library Phenotype GeneRIF Predicted zscore
Set type: genes predicted for the term from their co-expression with genes already linked to it

Genes (80):
ajuba, akt2, alcamb, amotl2a, angptl2b, arf1, bms1, cdh2, cdx4, cemip2, cers2b, col18a1a, creb3l2, cxcl12b, cyp2aa9, dag1, dld, dlx3b, dusp6, efemp2a, efnb2b, ephb4a, ephb4b, fbn3, fgf3,
fgfr1a, flncb, fn1a, foxc1a, frem1b, fzd7a, gli1, gli2a, gli2b, gpc4, greb1, her8a, hmcn2, hoxb1a, hoxd4a, igf2bp1, jam3b, kank2, kdm6ba, krt8, lama1, lama5, lamb1a, meis3, mmp15b,
myf5, net1, nkx2.7, nog1, notch3, olig4, paics, pard6gb, pdgfra, pes1, plod1a, prdm5, ptch2, rock2a, sec31a, serpinh1b, smad1, smarca4a, smo, sulf1, tcf3a, tfap2c, unc45b, vangl2, vclb,
wls, wnt3a, wnt5b, ybx1, zbtb16a

Gene list: muscle precursor cell
